# PMC6961210-mmc4.xlsx-Stomach DOWN-Gene Symbol

Organism: Homo sapiens
Source: Enrichr library Rummagene signatures
Set type: gene sets mined from supplementary tables of open-access papers
Resource: https://rummagene.com/

Labelled down (532):
AAGAB ABCB9 ABL2 ACBD6 ADAMTSL1 ADAT2 ADORA2A ADORA2B ADSL ADSS2 AK2 ALG10 ALG10B ALG14 ALG8 ALG9 ALKBH3 ALKBH6 ALOX5AP AOPEP APTX ARHGEF39 ARL6 ARMC6 ARSI
ARTN ARV1 ASAH2 ASB3 ASB6 ATP1B3 ATP5MJ ATP6V1G1 ATPAF2 B3GALT4 B4GALNT1 BBC3 BBS4 BIRC5 BLMH BLOC1S4 BOLA3 BORCS8-MEF2B BRCA1 BRD9 BTG3 BUB1B C1QL1 CABP1 CARS2
CBX8 CCDC138 CCDC17 CCDC47 CCDC51 CCNC CD72 CDC45 CDCA5 CDCA7 CDK1 CDKN3 CDPF1 CENPM CENPN CENPU CENPV CENPW CHCHD1 CHCHD7 CHI3L1 CHST2 CINP CLDND2 CLEC11A
CMSS1 CNIH4 COA3 COA6 COMMD4 COPZ1 COQ2 COQ3 COQ7 COX11 COX20 CSE1L CTPS1 CTSG CWC15 CXCL1 CXCL2 CXCL3 CYB5R5 DAD1 DARS2 DCPS DCTPP1 DCUN1D3 DDX52
DDX55 DERL2 DERL3 DIAPH3 DMAC2 DNAAF2 DNASE1L2 DOLK DOLPP1 DONSON DPCD DRG1 DTX1 DTYMK DUSP22 DUSP28 EDARADD EDC3 EEF1E1 EFTUD2 EGLN2 EIF1AX EIF1AY EIF2AK3 EIF2B2
EIF4E2 ELANE EMC4 ENAH ERAL1 ERCC6 ERN1 ESD EXOSC10 EXOSC2 EXOSC5 F2RL2 FAM216A FANCC FARSB FDXACB1 FKTN FLCN FOXP2 FSCN2 GAL GATC GDPGP1 GEMIN4 GFI1
GGH GGPS1 GIPR GLA GLB1L2 GLO1 GLOD4 GLRX2 GMNN GPR75-ASB3 GPRIN2 GPS2 GTF3C4 GTPBP3 GUSB H1-2 H2AC20 H2AC25 H2AC4 H2AC8 H2BC11 H2BC18 H2BC5 HACD3 HARBI1
HCFC1 HDDC3 HELLS HIC1 HIGD1B HNRNPA1 HNRNPA1L2 HNRNPA1L3 HOXA4 HOXB4 HOXB6 HSBP1 HSCB HSD17B10 HSPA1A HSPBP1 HTR2B HYAL3 ID3 IFFO1 IFI27 IFI27L1 IFI27L2 IGFLR1 IGLL1
IGLL5 IKBKG IL11 IPO9 IQCC IRAG2 ITGB7 IZUMO4 KBTBD8 KIAA1191 KIF7 KLHL8 L2HGDH LAS1L LBR LCLAT1 LCMT2 LENG9 LGR5 LNP1 LRRC75A LSM4 LUC7L2 LY6G5C LYPD3
LYRM4 LYSMD1 MAB21L1 MACIR MBTPS2 MCAT MCTS1 MCUB MCUR1 MDH2 MDP1 MEF2B METTL23 METTL2A METTL2B METTL6 MICOS10 MIEF1 MIF4GD MILR1 MINDY4 MIS12 MITD1 MIX23 MKKS
MKX MPI MPLKIP MPV17L2 MRM1 MRPL21 MRPL27 MRPL40 MRPL46 MRPL51 MRPL57 MRPS11 MRPS15 MRPS16 MRPS17 MRPS21 MRPS23 MTCL1 MTERF1 MTHFS MTMR2 MTRR MYCBP NAA20 NABP2
NAT1 NAT2 NDUFA12 NDUFAB1 NDUFC2 NDUFC2-KCTD14 NEU3 NFKBID NKX3-2 NME1 NMU NOM1 NOP2 NOP56 NRM NT5C3B NT5DC3 NTPCR NUDT17 NUDT19 NUDT5 NUP155 NUTF2 ORMDL2 OVGP1
PAICS PAN3 PANK2 PBK PCLAF PCMT1 PDCD2 PDCD4 PDCD5 PDF PGBD1 PGBD2 PHF19 PIGL PIGM PIN4 PIRT PIWIL4 PLA2G12A PLD6 PM20D2 POFUT4 POGK POLA2 POLE2
POLR2C POLR2D POLR2H POLR2J POLR2J2 POLR2J3 POP4 POP7 PPIE PPM1G PPP1R3E PPP2CA PPT1 PRL PRMT1 PRPH PRPS1 PRR3 PRR7 PSMB1 PSMB5 PSMB7 PSMC5 PSMD12 PSMG1
PSMG4 PSTK PTGER1 PWP2 PYGO2 QRFP RABGGTB RABIF RAD18 RADX RANBP1 RBM14 RBM14-RBM4 RBM3 RBM4 RBX1 RCN2 RFC2 RFC3 RFC5 RFT1 RNASE2 RNASE3 RNASE4 RNASE6
RPF2 RPL17 RPL21 RPL36A RPL39 RPL7L1 RPL9 RPRD1A RPS26 RPS26P11 RWDD1 SDHAF2 SDHAF3 SERAC1 SFXN1 SFXN4 SHISA2 SIGMAR1 SKA2 SKIC8 SLC18B1 SLC25A11 SLC25A17 SLC25A51 SLC25A52
SLC35A4 SLC35B4 SLC35G2 SLC36A4 SLC38A11 SLC67A2 SLIRP SMARCB1 SMIM10L1 SMIM11 SMIM8 SMUG1 SNAI3 SNRNP25 SNRNP27 SNRPA SNRPB2 SNRPE SNX15 SPRTN SPRYD4 SPRYD7 SPSB2 SRD5A3 SRGN
SSBP1 SSTR1 STMN1 STXBP4 SUMO3 SUPT7L SUV39H1 SUZ12 SYAP1 TACO1 TAF10 TAF9B TATDN1 TBCE TCIM TDRD9 TEDC1 TEX30 TEX9 TGDS THUMPD2 TIMCC TIMM23 TIMM23B TIPRL
TLCD3A TMED2 TMEM106C TMEM107 TMEM165 TMEM18 TMEM237 TMEM25 TMEM255A TMEM38B TMEM39B TMEM97 TNFRSF18 TNFSF4 TOMM20 TOMM34 TOMM40 TP53 TPRKB TPSAB1 TPSB2 TRABD TRIAP1 TRIP13 TRMT10C
TRNAU1AP TSNAX TSPAN6 TTI2 TUSC2 U2AF1 UAP1 UBE2D2 UBL4A UFD1 UFSP1 UNK UPK1B UQCC6 UQCRH UQCRHL USP39 UTP25 VBP1 VDAC2 VGF VMA21 VMP1 VPREB3 VPS29
VPS35 VRK1 WARS2 WDR3 WDR4 WDR5B WDR73 WDR77 WEE1 XPO5 XRCC6 XTBD1 YPEL4 ZBTB45 ZBTB9 ZCCHC3 ZDHHC6 ZFP64 ZNF146 ZNF18 ZNF23 ZNF274 ZNF367 ZNF420 ZNF446
ZNF511 ZNF512 ZNF569 ZNF575 ZNF580 ZNF688 ZSCAN22

Study: PMC6961210
